Organism: Schizosaccharomyces pombe
Source: Gene Ontology annotations
Aspect: cellular component
Evidence codes: IBA biological aspect of ancestor; ISO sequence orthology

Genes annotated directly (2):
- sbh1: part of, ISO
- sss1: part of, IBA

GO term: Ssh1 translocon complex
A translocon complex that contains a core heterotrimer of alpha, beta and gamma subunits, and may contain additional proteins (translocon-associated proteins or TRAPs); in budding yeast the core proteins are Ssh1p, Sbh2p, and Sss1p. The Ssh1 translocon complex is involved in the cotranslational pathway of protein transport across the ER membrane, and recognizes proteins bearing strongly hydrophobic signal sequences.
Identifier: GO:0071261
Parent terms: is a translocon complex
